abnormal renal transport
Mus musculus, Mouse Genome Informatics, Mammalian Phenotype annotations of single-gene genotypes

any anomaly of the directed movement of substances through the kidney

Identifier: MP:0011417
Parent terms: is a abnormal kidney physiology
Child terms with annotated genes: abnormal renal sodium ion transport (7); abnormal renal water transport (9)

Genes whose perturbation gives this phenotype (8):
- Atp6v1b1 (ATPase, H+ transporting, lysosomal V1 subunit B1): Atp6v1b1<tm1Choo>/Atp6v1b1<tm1Choo> PMID:16174750
- Clcn5 (chloride channel, voltage-sensitive 5): Clcn5<tm1Tjj>/Y PMID:11099045
- Clcnkb (chloride channel, voltage-sensitive Kb): Clcnkb<tm1.1Doel>/Clcnkb<tm1.1Doel> PMID:27335120
- Cltrn (collectrin, amino acid transport regulator): Cltrn<tm1.1Pngr>/Cltrn<tm1.1Pngr> PMID:17167413
- Cyp2j5 (cytochrome P450, family 2, subfamily j, polypeptide 5): Cyp2j5<tm1Dcz>/Cyp2j5<tm1Dcz> PMID:18716027
- Slc14a2 (solute carrier family 14 (urea transporter), member 2): Slc14a2<tm1Raf>/Slc14a2<tm1Raf> PMID:15123796; Slc14a2<tm1Suc>/Slc14a2<tm1Suc> PMID:16055743; Slc14a2<tm1Raf>/Slc14a2<tm1Raf> PMID:15829709
- Slc6a18 (solute carrier family 6 (neurotransmitter transporter), member 18): Slc6a18<tm1Mca>/Slc6a18<tm1Mca> PMID:15121838
- Slc6a19 (solute carrier family 6 (neurotransmitter transporter), member 19): Slc6a19<tm1Dgen>/Slc6a19<tm1Dgen> PMID:21636576

Further genes annotated to more specific terms (14):
- Adcy6 (adenylate cyclase 6)
- Akr1b1 (aldo-keto reductase family 1 member B)
- Aqp1 (aquaporin 1)
- Aqp3 (aquaporin 3)
- Aqp4 (aquaporin 4)
- Cldn2 (claudin 2)
- Cyp4a10 (cytochrome P450, family 4, subfamily a, polypeptide 10)
- Nos1 (nitric oxide synthase 1, neuronal)
- Nppa (natriuretic peptide type A)
- Nr3c2 (nuclear receptor subfamily 3, group C, member 2)
- Sgk1 (serum/glucocorticoid regulated kinase 1)
- Slc12a1 (solute carrier family 12, member 1)
- Slc12a3 (solute carrier family 12, member 3)
- Slc9a3 (solute carrier family 9 (sodium/hydrogen exchanger), member 3)
